Gene set: MP:0003329 amyloid beta deposits
Species: Mus musculus
Database: Enrichr library MGI Mammalian Phenotype 2017
Set type: genes associated with a phenotype

Genes (13):
Pin1, Pitrm1, Psap, Ldlr, Cfh, Sorl1, Sorcs1, App, Apoe, Trib2, Cav1, Csf1, Flot1
